Gene list: PMC10759521__F9
Species: Homo sapiens
Database: Harmonizome dataset PFOCR Pathway Figure Associations 2024
Description: DCAF13 inhibits the p53 signaling pathway by promoting p53 ubiquitination modification in lung adenocarcinoma (Pathway Figure Optical Character Recognition, )
Study: PMC10759521
Link: https://pfocr.wikipathways.org/figures/PMC10759521__F9.html
Set type: pathway
Association: protein-pathway associations extracted from figures in published literature
Measurement: association by literature curation

Genes (7):
- BAX (BCL2 associated X, apoptosis regulator)
- CDKN1A (cyclin dependent kinase inhibitor 1A)
- CUL4A (cullin 4A)
- DCAF13 (DDB1 and CUL4 associated factor 13)
- DDB1 (damage specific DNA binding protein 1)
- FAS (Fas cell surface death receptor)
- RBX1 (ring-box 1)
